Organism: Drosophila melanogaster
Source: Gene Ontology annotations
Aspect: biological process
Evidence codes: IEP expression pattern; IMP mutant phenotype; NAS non-traceable author statement

Genes annotated directly (7):
- Alk (Anaplastic lymphoma kinase): involved in, IMP PMID:14523446; IMP PMID:14523447
- bap (bagpipe): involved in, NAS PMID:11486054
- HLH54F (HLH54F): involved in, IMP PMID:20736287
- htl (heartless): involved in, IMP PMID:15366011; IMP PMID:9187139
- jeb (jelly belly): involved in, IMP PMID:11701128; IMP PMID:14523446; IMP PMID:14523447
- sls (sallimus): involved in, IEP PMID:9548712
- Vrp1 (Verprolin 1): involved in, IMP PMID:20701765

Further genes annotated to more specific terms (8):
kirre, klar, mbc, Msp300, pyr, sns, ths, wg

GO term: visceral muscle development
The process whose specific outcome is the progression of the visceral muscle over time, from its formation to the mature structure.
Identifier: GO:0007522
Parent terms: is a muscle organ development
Child terms with annotated genes: larval visceral muscle development (9)
